Organism: Sus scrofa
Source: Gene Ontology annotations
Aspect: biological process
Evidence codes: IEA electronic annotation

Genes annotated directly (2):
- APOA4 (apolipoprotein A4): involved in, IEA
- APOM (apolipoprotein M): involved in, IEA

GO term: negative regulation of plasma lipoprotein oxidation
Any process that stops, prevents, or reduces the frequency, rate or extent of lipoprotein particle oxidation, occurring in the blood plasma.
Identifier: GO:0034445
Parent terms: is a regulation of plasma lipoprotein oxidation; is a negative regulation of cellular component organization; is a negative regulation of multicellular organismal process
Regulates: negatively regulates plasma lipoprotein particle oxidation
